Gene set: Sorbitol
Species: Homo sapiens
Database: Harmonizome dataset HMDB Metabolites of Enzymes
Link: http://www.hmdb.ca/metabolites/HMDB00247
Set type: metabolite
Association: protein-metabolite associations by manual literature curation
Measurement: association by literature curation

Genes (8):
GYPB, GCK, HK3, SORD, AKR1B10, GLA, AKR1B1, HK2
